Organism: Homo sapiens
Source: ChEA3 tissue library, hematopoietic
Content: genes co-expressed with the factor in samples of this tissue

Co-expressed genes (300):
SPOCK2 RPL6P12 AC080002.1 SYT3 CD7 ST14 AC017104.4 RARA ARL4C SLC4A3 NFKB2 CRIPTOP7 DPPA3P2 RP11-82O2.2 RP11-420L9.2 RAPGEF1 RP11-752P2.1 CNTF HRH2 RP11-69H14.9 CASP9 PTH2 FMNL1 EEIG1 UPP1
PSEN2 TIPARP SMAD7 CSNK1D IL10RA STK10 AKNA AGAP2 TLE3 NFKBIE RP11-139F4.2 MRPL51P2 ZNF697 RASA3 GZMM THBS1 HLA-E MTND4P4 METRNL NHERF1 TMEM163 BCL3 CXXC5 IGHEP2 MFF
GDPD3 KDM6B P2RY8 MLYCD NR4A3 NLRP1 CTB-23I7.1 TNNI2 ZAP70 KDM2A CYTH1 AC002486.2 EFHD2 PIM3 PIK3IP1 CTD-2561J22.1 ITPKB RP11-83A24.1 SEMA6B ID2 ARID5A CORO7 FOSL2 HLA-B LIMD2
PLEKHO1 CD247 PPP1R16B VWA1 ABHD17A HIGD2B BHLHE40 CARD19 KCNG2 ARPC2 PFKFB3 PDE4D TSPYL2 ZNF831 MIDN MSH5-SAPCD1 IFITM10 LINC03040 PIK3R5 RP11-295K3.1 PRMT2IP RELB TGFB1 PTPN12 DDX49
CSK HLA-C SH2B3 MYO9B RHOF RNF166 RP11-576C12.1 RP11-325L12.5 TNFAIP3 PDE4A FGFBP2 RP11-190C22.1 LY6H MYO1G REL PLEC RPL17P1 TNFRSF1B ABI3 NOTCH1 PLA2G6 SASH3 AMPD2 FBRS SH3GL1P3
GMEB1 CYTH4 RPS7P13 ARHGAP45 BZW1P2 NOL4L ICOSLG SETD1B TBX21 RELT CD83 SKI RASSF5 CXCL16 CSNK1G2 SARAF SH3BP2 RP11-848D3.4 RP11-156J23.1 ARHGEF1 PTPRCAP EHD1 SYT11 ETS1 UBE2Q1
TCEA1P2 PANX1 HBEGF ZNF784 FAM43A SLC43A2 NCOR2 ATG2A ZMIZ1 CD8A SIGIRR MSN ADAMTS10 PFDN1 RP5-1068B5.1 ASTL RIN3 RABEPKP1 WNT1 KIF21B PLEKHM2 TNIP1 GNA13 BAALC SELENON
MAGED2 CYLD AKAP13 RP11-463D19.2 SLC1A3 SCARF1 REXO1 KRT73 PLEKHF1 TRBC2 BIN1 PTP4A2P1 CD3E TAMALIN HPCAL4 MNS1 CXCR3 CLIC3 CEBPB MFNG MAP3K8 AC013444.1 CRIP1 SMPDL3A MTND2P28
SEPTIN1 LSP1 ADPRHL1 FYTTD1 SUB1P4 TSHB MRAS HEATR9 TRBC1 DUSP8 LAPTM5 MGRN1 RPS7P15 SKIL CH17-8C20.5 RASAL3 GMEB2 CIC ABR OR10AH1P LMBRD1 CTB-134H23.2 PGGHG GADD45B ZFP36L1
ARL8A GS1-309P15.4 CELF2 GABARAPL1 IRF1 TCF7 SUPT20HL1 TMC6 UCP1 RP11-397A15.4 RP1-228P16.1 MRPL37P1 MAFG CLYBL FNBP1 CARD11 HLA-A RIN2 KYNUP3 EZR FAM81B MIDEAS MGAT1 FYN PARN
CRYGFP ARHGAP9 ABCG1 SH2D2A RAP1GAP2 TBC1D10C SERPINB2 STK25P1 COTL1 OR13C1P CTD-2575K13.6 CRTC2 IFITM9P HMG20B VPS8 ZNF385A SBNO2 PHF1 MOB3A RANP8 SCAND1 TRDC MECOM ACTR3P2 RAB8B
MAPKAPK2 SYN1 HSPB1P2 RP11-156P1.2 RP11-893G17.4 RAB29 AC008746.10 FBXO10 ZNF718 IRF8 MAPK3 RP11-20O24.1 RP11-288E14.2 NR4A2 PREX1 RGS19 MATK RPS20P32 DEDD2 GZF1 DENND1C SNRPCP9 GZMA MYBL1 AC004006.2

Transcription factor: RUNX3 (RUNX family transcription factor 3)
